Organism: Rattus norvegicus
Source: miEAA, GO Annotations indirect mature

microRNAs (1):
rno-miR-141-3p

microRNA set: positive regulation of dendritic cell differentiation (GO:2001200)
